Organism: Homo sapiens
Source: ChEA3 tissue library, muscle
Content: genes co-expressed with the factor in samples of this tissue

Co-expressed genes (300):
N4BP2L2, RALGAPA1, VPS13C, ASH1L, VPS13D, KMT2C, RIF1, INO80D, HOOK3, GPATCH2L, CEP350, AKAP9, ZNF782, DMD, MED13, USF3, PHC3, HERC1, NFIA, LNPEP, UBN2, PCDHGB8P, BAZ2B, BRWD1, WDR7,
MDM4, BRD10, FANCC, VPS13A, ROCK2, SYNE1, PCDHGA8, ATG2B, ZNF407, MYO9A, ELK4, ANKAR, ANKRD12, ARHGEF12, SPPL2A, KANSL1L, ZC3H6, BIRC6, MDN1, KCNRG, NHLRC2, RAB11FIP1P1, RICTOR, PIAS2, TCP11L2,
ZNF573, SMG1P1, RP11-274B21.1, SPG11, ZNF780B, ABCA5, SMG1P5, TSPYL6, RALGAPA2, ADAM20, BLTP1, UBR2, TMEM14EP, CH17-472G23.4, ARHGAP10, PTPRQ, MKLN1, MPV17L, MED13L, SPATA31G1, HELZ, GPR18, UBR5, RP11-1023L17.1, RC3H1,
ELF2, USP54, CHD9, MBNL1, CCDC39, PCM1, CARINH, DYRK1A, ATAD2B, ATP8A2P2, ZNF460, CRYBG3, KANSL1, SCAF8, ZNF91, ARID1B, KLHL24, HYCC2, MYCBP2, HECTD1, PPM1L, CEP85L, PKD2L2, PCDHGB9P, NCOR1,
CLASP1, EPC1, FNIP1, MAP3K2, USP24, TAF1, USP34, SLC60A2, CDKAL1, SSH2, RORA, DDI2, TULP4, ZNF236, TNRC6B, HIPK3, B3GALNT2, MKRN5P, GIGYF2, LRRC37A2, BMP2KL, RP11-18B3.2, SMG1P4, ZNF264, SPAG9,
MLANA, JAK2, FGD4, BCLAF3, AC096949.1, RP11-213G2.3, GANC, GREB1L, ABCA10, LCOR, TAS2R30, RTTN, PLEKHM3, MTR, CENPC, BICRAL, AMOTL1, AC003989.4, APC, TUT4, ERBIN, ARL17B, RP11-454F8.2, FBXW7, ZNF721,
NEB, ICE2, ZBTB37, RP11-9J18.1, RP11-259P15.4, SMG1P3, SMAD4, CPLANE1, ATXN7, CPED1, SNX13, ZNF808, HMBOX1, PCNX1, STON2, TATDN2P3, SMG1, LONP2, VCPIP1, MLH3, ZBED6, PREX2, ZNF44, ZFX, ZNF283,
SRMP2, IKZF2, PTPN4, SETD2, CTD-2540L5.9, ZNF814, NAA25, UNC13B, ZNF546, AFF1, DPH6, ZNF280D, SOX6, ATP8A1, HIVEP2, ANKRD36, DOCK4, LRIG2, ABCC9, DOP1A, NRDE2, DIAPH2, KAT6A, CLIP1, ARIH1,
PDE4D, ESR1, PCF11, ACOX1, DNHD1, DENND4A, HECTD4, PRKAA2, PCDHGA6, CIITA, NOL9, MFSD1P1, SALL4P7, TDRD3, RNF169, DST, TTN, RNF115, GAPVD1, SLC25A16, USP15, AKAP6, PURA, GABPB2, YBX1P3,
RP11-568K15.1, ATOSA, PCDHGA9, ATF7IP, AC092881.1, CFLAR, RP11-15J10.8, ZNF577, UBE3A, PCDHGA5, KIF1B, LIFR, LRCH3, TTBK2, PPP6R3, ZBTB25, DMXL1, SP4, ZNF233, XRN1, RP11-176H8.1, UHRF2P1, ZNF652, CACUL1, ARFGEF1,
MBD5, ZNF507, HSPBAP1, INPP5B, PPARGC1B, CAMSAP2, NBEAL1, PCMTD1, BMS1P1, USP47, TAC4, PDE4DIP, IHO1, CMYA5, GS1-115G20.2, VPS26BP1, ZNF33A, SNX29P2, NPIPB4, RREB1, RP11-315D13.1, SETBP1, SENP6, WDFY3, ZBTB16,
FRY, TOGARAM1, TTC21B, GTF2IRD2, MGA, VPS8, YTHDC2, PYGO1, NFIB, CLASP2, AGO3, SLC2A3P2, ZNF248, SYNE2, CXCR6, TNRC6A, RP11-687F6.4, SLMAP, ZFYVE26, MTPAP, ZBTB44, RP11-1029M24.4, SLC16A10, PTPN14, CARF

Transcription factor: ZBTB20 (zinc finger and BTB domain containing 20)
